Organism: Mus musculus
Source: miEAA, miRTarBase mature

microRNAs (11):
- mmu-miR-186-5p
- mmu-miR-1950
- mmu-miR-3073a-5p
- mmu-miR-470-5p
- mmu-miR-712-5p
- mmu-miR-433-3p
- mmu-miR-1930-5p
- mmu-miR-448-5p
- mmu-miR-693-3p
- mmu-miR-9-5p
- mmu-miR-3059-5p

microRNA set: Colec12
